EARP complex
Homo sapiens, Gene Ontology annotations

A quatrefoil tethering complex required for endocytic recycling.

Identifier: GO:1990745
Parent terms: is a protein-containing complex; part of recycling endosome
Aspect: cellular component
Evidence codes: IBA biological aspect of ancestor; IDA direct assay; IEA electronic annotation; IPI physical interaction

Genes annotated directly (5):
- EIPR1 (EARP complex and GARP complex interacting protein 1): colocalizes with, IDA PMID:27440922
- VPS50 (VPS50 subunit of EARP/GARPII complex): part of, IDA PMID:25799061; IPI PMID:25799061; IEA; IBA
- VPS51 (VPS51 subunit of GARP complex): part of, IDA PMID:25799061; IPI PMID:25799061; IBA
- VPS52 (VPS52 subunit of GARP complex): part of, IDA PMID:25799061; IPI PMID:25799061
- VPS53 (VPS53 subunit of GARP complex): part of, IDA PMID:25799061; IPI PMID:25799061
